# EGR1 (early growth response 1)

Organism: Homo sapiens
Source: ChEA3 tissue library, colon
Content: genes co-expressed with the factor in samples of this tissue

Co-expressed genes (300):
FOS JUN NR4A1 DUSP1 IER2 JUNB FOSB PPP1R15A RHOB JUND ATF3 CSRNP1 ZFP36 PER1 CH507-42P11.8 CD69 OTUD1 BTG2 SOCS3 KLF6 C11orf96 DUSP2 KLF4 NFKBIZ PLK3
DNAJB1 PLEKHG2 CITED2 HSPA1A IER5 NFKBIA SIK1 SRSF7 KLF2 ZFP36L2 ZFP36L1 TSC22D3 SLC25A25 DLL1 RGS1 SFRP2 MYLIP TSPYL2 UBC HSPA1B YPEL5 GADD45B H1-10 MIDN TNFAIP3
TCIM ZC3H12A NPIPB3 BRD2 APOLD1 DEPP1 LTBP4 CCN1 CLDN5 DUSP8 RGCC BAG3 KLF11 THBD RPL31P47 PPP1R15B TAMALIN CXCL2 GARIN4 GOLGA8A MCL1 EGR3 RP11-779O18.2 ADAMTS1 NXF1
SRSF5 HERPUD1 FBLN1 PTGDS DNAJA4 DDIT3 CLK1 TULP2 NCOA7 CXCL12 ID4 TMEM100 HSPA6 PNRC1 COL14A1 PHF1 AEBP1 HEXIM1 H3-3B MYADM MGP KLF9 ZFAND5 NFIL3 ZNF703
KDM2A RP11-231C14.4 FBXL14 CFD RSPO3 KRT24 NPIPA1 BTG1 TAF1C MAN2C1 CBX4 SNRNP70 DPPA5P4 PRIMA1 RRAD ADRA2B SPRY1 TNS2 GAS6 MAP1LC3B PIM1 HSPH1 MAPK8IP3 SIN3B PIM3
AKAP17A ARRDC3 VEGFD AQP1 ADM CEBPD SRF CYYR1 MAFB SOD3 NPIPB5 TMEM259 ZMIZ2 ATF4 DDX39A SGSM2 FBRS REXO1 SLIT3 EML3 CCNL2 NOP53 TUBGCP6 PLVAP MTMR9LP
PKD1P6 LTBP3 PER2 GABBR1 NR4A2 GOLGA8B RUSF1 HBEGF RP11-475C16.1 PI16 HTRA3 H6PD MAN2A2 RHOT2 SOCS1 MAP3K6 ERN1 MRNIP CCN5 RALGDS CLASRP FAM193B RCAN2 COL18A1 HSPA1L
CROCC RASD1 ASXL1 DCN RP11-349G13.2 EGR2 NISCH CXCR4 KDM6B RERGL HSF4 ASTL SF1 NFKB2 RPS2P5 OSR2 CCL3 AC234582.2 FBLN2 TSPOAP1 C1S MLLT6 COL6A2 EIF4A3 KMT2B
RGS5 NOD1 TLE1 PMAIP1 TTLL3 ADAMTSL4 JMJD7-PLA2G4B AC138969.4 ABL1 OLFML2A TLE2 IGFBP4 FLYWCH1 PNKP PCED1A MPZ SPARCL1 CDK11A IQCN A2M GIGYF1 JDP2 FLT1 IFRD1 MAP3K8
SLC2A3 INPPL1 RXRB CFH GADD45A HNRNPA0 LMNA POFUT2 AC255361.1 SLC25A28 ACAP3 CSN1S1 CCDC88B VIP STING1 TSC2 TNXB SNED1 SERTAD1 BICRA TEX14 QTRT1 FAM107A NR1H2 CSNK1E
MATN2 MKNK2 MMRN2 PAN2 SLC38A10 RAPGEF3 ENGASE BHLHE40 LZTR1 KAT2A SRSF4 DVL3 IL1R1 GPX3 FLOT1 PILRB MIB2 LIFR ARID5A SAFB2 PNP D2HGDH FBH1 ADGRA2 GRAMD1A
TPSAB1 IGSF10 MT-ND1 KIFC2 IRF3 CIC TOB2 SNAI1 APOD EGFL8 MNT PHLDB1 NOTCH3 ELF3 LCN10 TRAF4 RELA ADH1B HTRA1 PHF10 NOTCH1 THRA HSPB1 PTGER4 RGS2
